# Abnormal Dopaminergic Neuron Morphology MP:0003243

Organism: Mus musculus
Source: Enrichr library MGI Mammalian Phenotype Level 4 2024
Set type: genes associated with a phenotype
Resource: http://www.informatics.jax.org/

Genes (14):
- Slc6a3 (solute carrier family 6 (neurotransmitter transporter, dopamine), member 3)
- Pink1 (PTEN induced putative kinase 1)
- Lmx1b (LIM homeobox transcription factor 1 beta)
- Khdrbs2 (KH domain containing, RNA binding, signal transduction associated 2)
- Vps35 (VPS35 retromer complex component)
- Hprt1 (hypoxanthine phosphoribosyltransferase 1)
- Spr (sepiapterin reductase)
- Otp (orthopedia homeobox)
- Chchd10 (coiled-coil-helix-coiled-coil-helix domain containing 10)
- Snca (synuclein, alpha)
- Dscam (DS cell adhesion molecule)
- Trappc9 (trafficking protein particle complex 9)
- Ntrk2 (neurotrophic tyrosine kinase, receptor, type 2)
- Slc18a2 (solute carrier family 18 (vesicular monoamine), member 2)
